Curated Gene Ontology annotations of one organism
Evidence codes: ISS sequence or structural similarity

mitochondrial inner membrane (cellular component, GO:0005743)
- MT-CYB (Cytochrome b): located in, ISS

Organism: Halobaena caerulea
